Gene list: cat-scratch disease
Species: Homo sapiens
Database: Harmonizome dataset DISEASES Text-mining Gene-Disease Association Evidence Scores
Description: A primary bacterial infectious disease that results_in infection located_in lymph node, has_material_basis_in Bartonella henselae or has_material_basis_in Bartonella clarridgeiae, which are transmitted_by scratch or bite of a kitten, or transmitted_by contact of animal's saliva with an eye or through broken skin. The infection has_symptom regional lymphadenopathy, has_symptom headache, has_symptom chills, has_symptom backache, and has_symptom abdominal pain. (Human Disease Ontology, DOID_11258)
Set type: disease
Association: gene-disease associations from automated text-mining of biomedical literature
Measurement: association by text-mining

Genes (40):
EXOSC5 ASB14 PPP1R14A HTRA1 UBASH3B RPL4 CS EEA1 HSPD1 VAMP8 S100A9 CORO1A DYNLRB1 SDCBP LAMP3 LAMP1 TBX21 CD68 IFNG FN1 M6PR CNTN2 CRP CD79A LAMP2
ATR SUMF2 TFRC CXCL13 S100A8 CD4 CBLIF PHB2 TNFRSF1B CD83 FLNA CCR7 SEBOX ERBB3 DNAH8
